# Abnormality of the middle ear

Organism: Homo sapiens
Source: Human Phenotype Ontology gene annotations
Further genes annotated only to more specific terms: 663

An abnormality of the middle ear.

Genes with this phenotype in their diseases (15):
- EYA1 (EYA transcriptional coactivator and phosphatase 1): BOR syndrome (ORPHA:107, very frequent)
- PEPD (peptidase D): Prolidase deficiency (ORPHA:742, very frequent)
- SIX5 (SIX homeobox 5): BOR syndrome (ORPHA:107, very frequent)
- DHODH (dihydroorotate dehydrogenase (quinone)): Postaxial acrofacial dysostosis (ORPHA:246, frequent)
- SIX1 (SIX homeobox 1): BOR syndrome (ORPHA:107, very frequent)
- TP63 (tumor protein p63): EEC syndrome (ORPHA:1896, occasional)
- FREM2 (FRAS1 related extracellular matrix 2): Fraser syndrome (ORPHA:2052, frequent)
- POLR1C (RNA polymerase I and III subunit C): Treacher-Collins syndrome (ORPHA:861, frequent)
- TCOF1 (treacle ribosome biogenesis factor 1): Treacher-Collins syndrome (ORPHA:861, frequent)
- PLG (plasminogen): Hypoplasminogenemia (ORPHA:722, occasional)
- POLR1B (RNA polymerase I subunit B): Treacher-Collins syndrome (ORPHA:861, frequent)
- TBX1 (T-box transcription factor 1): DiGeorge syndrome (OMIM:188400)
- FRAS1 (Fraser extracellular matrix complex subunit 1): Fraser syndrome (ORPHA:2052, frequent)
- GRIP1 (glutamate receptor interacting protein 1): Fraser syndrome (ORPHA:2052, frequent)
- POLR1D (RNA polymerase I and III subunit D): Treacher-Collins syndrome (ORPHA:861, frequent)

Identifier: HP:0000370
Synonyms: Middle ear abnormalities; Middle ear abnormality
Parent terms: is a Abnormal ear morphology
Child terms with annotated genes: Abnormal middle ear morphology (399); Functional abnormality of the middle ear (416); Abnormal Eustachian tube morphology (6); Neoplasm of the middle ear (13)
